positive regulation of interleukin-4-dependent isotype switching to IgE isotypes
Rattus norvegicus, Gene Ontology annotations

Any process that activates or increases the frequency, rate or extent of interleukin-4-dependent isotype switching to IgE isotypes.

Identifier: GO:2000572
Synonyms: positive regulation of IL-4-dependent isotype switching to IgE isotypes
Parent terms: is a positive regulation of isotype switching to IgE isotypes; is a regulation of interleukin-4-dependent isotype switching to IgE isotypes
Regulates: positively regulates interleukin-4-dependent isotype switching to IgE isotypes
Aspect: biological process
Evidence codes: IEA electronic annotation; ISO sequence orthology

Genes annotated directly (1):
- Tnfsf4 (TNF superfamily member 4): involved in, IEA; ISO
